bronchiectasis(DOID:9563)
Caenorhabditis elegans, WormEnrichr library Human Diseases from WormBase 2018

Set type: genes linked to a human disease

Genes (13):
asic-1, mec-4, egas-2, egas-1, unc-8, unc-105, del-1, mec-10, del-4, egas-4, asic-2, egas-3, deg-1
